Disease: cervical mucinous adenocarcinoma
Species: Mus musculus
Database: Alliance of Genome Resources disease annotations
Description: A cervical adenocarcinoma that derives from mucin producing epithelial cells.
Identifier: DOID:3701
Parent terms: is a mucinous adenocarcinoma; is a cervical adenocarcinoma
Evidence codes: IEA electronic annotation

Associated genes (1):
- Stk11 (serine/threonine kinase 11): implicated via orthology, IEA based on STK11 (Hsa)
